morphine dependence
Mus musculus, Rat Genome Database disease ontology annotations

An opiate dependence that involves the continued use of morphine despite despite problems related to use of the substance.

Identifier: DOID:2560
Synonyms: morphine abuse; morphine addiction
Parent terms: is a opiate dependence
Evidence codes: IDA direct assay; IEP expression pattern; IMP mutant phenotype; ISO sequence orthology

Genes annotated directly (46):
- Adra2a (adrenergic receptor, alpha 2a): ISO PMID:9105684
- Ago2 (argonaute RISC catalytic subunit 2): ISO PMID:23927484
- Arc (activity regulated cytoskeletal-associated protein): ameliorates, ISO PMID:21549764; ISO PMID:25746394
- Bax (BCL2-associated X protein): treatment, ISO PMID:24906198
- Bcl2 (B cell leukemia/lymphoma 2): treatment, ISO PMID:24906198
- Bdnf (brain derived neurotrophic factor): ISO PMID:28940732; ISO PMID:32428531; ISO PMID:32860885 | treatment, IEP PMID:27461790; IEP PMID:32323150; ISO PMID:21872672
- Cartpt (CART prepropeptide): ISO PMID:26955782
- Cnr1 (cannabinoid receptor 1): treatment, IEP PMID:27461790
- Comt (catechol-O-methyltransferase): susceptibility, ISO PMID:30211780
- Creb1 (cAMP responsive element binding protein 1): IDA PMID:24073333; IEP PMID:19341783; ISO from CTD PMID:11717377; 4 more | treatment, IDA PMID:18772347; IDA PMID:26313266; IDA PMID:27461790; 3 more
- Dbi (diazepam binding inhibitor): ISO PMID:15950760
- Dlg4 (discs large MAGUK scaffold protein 4): treatment, ISO PMID:20938337
- Drd2 (dopamine receptor D2): ISO PMID:18276072
- Fadd (Fas associated via death domain): severity, ISO PMID:21088039
- Fos (Fos proto-oncogene, AP-1 transcription factor subunit): ISO PMID:12225868 | treatment, ISO PMID:10998122; ISO PMID:27053349
- Fosb (Fos B proto-oncogene, AP-1 transcription factor subunit): ISO PMID:19324071; ISO PMID:33592274 | ameliorates, ISO PMID:23185589 | treatment, IDA PMID:17331503; IEP PMID:30632088; ISO PMID:31442272
- Gad1 (glutamate decarboxylase 1): ISO PMID:15673448
- Gria1 (glutamate receptor, ionotropic, AMPA1 (alpha 1)): ISO from CTD PMID:11404432; ISO PMID:15287884; ISO PMID:22072679; 4 more | exacerbates, ISO PMID:31863796 | treatment, ISO PMID:16775132; ISO PMID:32717192; ISO PMID:34390773
- Gria2 (glutamate receptor, ionotropic, AMPA2 (alpha 2)): ISO PMID:37190555
- Grin1 (glutamate receptor, ionotropic, NMDA1 (zeta 1)): treatment, IEP PMID:30632088; ISO PMID:20938337
- Grin2a (glutamate receptor, ionotropic, NMDA2A (epsilon 1)): ISO from CTD PMID:12878694
- Grin2b (glutamate receptor, ionotropic, NMDA2B (epsilon 2)): treatment, ISO PMID:20938337
- Grm5 (glutamate receptor, metabotropic 5): ameliorates, IMP PMID:22129842
- Htr1b (5-hydroxytryptamine (serotonin) receptor 1B): treatment, IEP PMID:35447543
- Htr2a (5-hydroxytryptamine (serotonin) receptor 2A): IEP PMID:28082900
- Mapk1 (mitogen-activated protein kinase 1): ISO PMID:19052216; ISO PMID:29024786 | treatment, IDA PMID:18772347; IDA PMID:27461790; IDA PMID:33609567
- Mapk3 (mitogen-activated protein kinase 3): ISO PMID:19052216; ISO PMID:29024786 | treatment, IDA PMID:18772347; IDA PMID:27461790; IDA PMID:33609567
- Mc4r (melanocortin 4 receptor): ISO PMID:8794897
- Mmp9 (matrix metallopeptidase 9): ISO from CTD PMID:20519536
- Ncam1 (neural cell adhesion molecule 1): ISO PMID:15673448
- Ngf (nerve growth factor): ISO PMID:22871918
- Nos1 (nitric oxide synthase 1, neuronal): ISO from CTD PMID:17989510
- Nps (neuropeptide S): ISO PMID:23684726
- Npsr1 (neuropeptide S receptor 1): ISO PMID:23684726
- Nr3c1 (nuclear receptor subfamily 3, group C, member 1): treatment, ISO PMID:27618384
- Nr3c2 (nuclear receptor subfamily 3, group C, member 2): treatment, ISO PMID:22304485
- Ntrk2 (neurotrophic tyrosine kinase, receptor, type 2): ISO PMID:28940732; ISO PMID:32860885 | treatment, IEP PMID:32323150
- Oprl1 (opioid receptor-like 1): ISO from CTD PMID:11027224
- Oprm1 (opioid receptor, mu 1): ISO from CTD PMID:3720824
- Pdyn (prodynorphin): treatment, ISO PMID:15976090
- Pnoc (prepronociceptin): ISO PMID:10224316; ISO PMID:10980274; ISO PMID:11498977
- Pomc (pro-opiomelanocortin-alpha): ISO PMID:6268419; ISO PMID:8883945
- Rack1 (receptor for activated C kinase 1): IEP PMID:19341783
- Rgs11 (regulator of G-protein signaling 11): treatment, IEP PMID:15199376
- Rgs6 (regulator of G-protein signaling 6): treatment, IEP PMID:15199376
- Rgs7 (regulator of G protein signaling 7): treatment, IEP PMID:15199376
